EVA1C (Homo sapiens): relations recorded in curated interaction databases

EVA1C interacts with ABCA3 (BioGRID) [PMID 26186194]; ACACB (BioGRID) [PMID 33961781]; ADGRL1 (BioGRID) [PMID 33961781]; AGPAT2 (BioGRID) [PMID 33961781]; ATP2A3 (IntAct/BioGRID) [PMID 26186194, 28514442, 33961781]; BMPR1B (IntAct/BioGRID) [PMID 26186194, 28514442, 33961781]; CDIPT (BioGRID) [PMID 33961781]; CDKAL1 (BioGRID) [PMID 33961781]; CTDNEP1 (IntAct/BioGRID) [PMID 26186194, 28514442, 33961781]; CTNNB1 (BIND) [PMID 15304487]; CYBA (BioGRID) [PMID 33961781]; CYP51A1 (BioGRID) [PMID 26186194]; CYRIB (BioGRID) [PMID 33961781]; DBF4B (IntAct/BioGRID) [PMID 26186194, 28514442, 33961781]; DENND4A (BIND) [PMID 14980218]; DHRS7 (IntAct/BioGRID) [PMID 26186194, 28514442, 33961781]; DNAJC1 (IntAct/BioGRID) [PMID 26186194, 28514442]; E2F4 (BIND) [PMID 15525513, 15782160]; ECHDC1 (BioGRID) [PMID 33961781]; EDA (IntAct/BioGRID) [PMID 28514442]; ENTREP3 (BioGRID) [PMID 26186194]; EPHX1 (IntAct/BioGRID) [PMID 26186194, 28514442]; ESR1 (BIND) [PMID 15304487, 15345050, 16009131]; ETNK1 (IntAct/BioGRID) [PMID 28514442]; FOXA1 (BIND) [PMID 16009131].
EVA1C interacts with GBF1 (BioGRID) [PMID 33961781]; GLRX (BioGRID) [PMID 33961781]; GRAMD1C (IntAct/BioGRID) [PMID 26186194, 28514442, 33961781]; H3-4 (BIND) [PMID 15680324]; H4C1 (BIND) [PMID 15345777]; H4C11 (BIND) [PMID 15345777]; H4C12 (BIND) [PMID 15345777]; H4C13 (BIND) [PMID 15345777]; H4C14 (BIND) [PMID 15345777]; H4C15 (BIND) [PMID 15345777]; H4C16 (BIND) [PMID 15345777]; H4C2 (BIND) [PMID 15345777]; H4C3 (BIND) [PMID 15345777]; H4C4 (BIND) [PMID 15345777]; H4C5 (BIND) [PMID 15345777]; H4C6 (BIND) [PMID 15345777]; H4C8 (BIND) [PMID 15345777]; H4C9 (BIND) [PMID 15345777]; HEATR6 (BIND) [PMID 16009131]; HMOX2 (BioGRID) [PMID 33961781]; HNRNPL (BioGRID) [PMID 28611215]; KIDINS220 (IntAct/BioGRID) [PMID 26186194, 28514442, 33961781]; MED1 (BIND) [PMID 15989967]; MED11 (BIND) [PMID 15989967]; MED19 (BIND) [PMID 15989967].
EVA1C interacts with MED21 (BIND) [PMID 15989967]; MED25 (BIND) [PMID 15989967]; NRP1 (IntAct/BioGRID) [PMID 26186194, 28514442, 33961781]; PADI4 (BIND) [PMID 15345777]; PCDH9 (BioGRID) [PMID 26186194]; PDE3B (BioGRID) [PMID 26186194]; PDZD8 (IntAct/BioGRID) [PMID 26186194, 28514442, 33961781]; PI4KA (BioGRID) [PMID 33961781]; PIGA (IntAct/BioGRID) [PMID 26186194, 28514442, 33961781]; PNMA2 (IntAct/BioGRID) [PMID 26186194, 28514442, 33961781]; PNPLA6 (IntAct/BioGRID) [PMID 26186194, 28514442, 33961781]; POLR2A (BIND) [PMID 15899964, 16009131]; POLR3A (IntAct/BioGRID) [PMID 26186194, 28514442, 33961781]; POM121 (BioGRID) [PMID 26186194]; POM121C (BioGRID) [PMID 26186194]; POMGNT1 (BioGRID) [PMID 26186194, 33961781]; RBBP6 (BioGRID/HPRD) [PMID 18851979]; RBL2 (BIND) [PMID 15525513]; RDH11 (BioGRID) [PMID 33961781]; RETSAT (IntAct/BioGRID) [PMID 26186194, 28514442, 33961781]; RHBDF2 (BioGRID) [PMID 33961781]; SACM1L (IntAct/BioGRID) [PMID 26186194, 28514442, 33961781]; SEMA4G (BioGRID) [PMID 33961781]; SERPINA12 (BioGRID) [PMID 33961781]; SLC12A7 (BioGRID) [PMID 33961781].
EVA1C interacts with SLC27A1 (BioGRID) [PMID 33961781]; SLC27A3 (BioGRID) [PMID 33961781]; SLC27A6 (IntAct/BioGRID) [PMID 26186194, 28514442, 33961781]; SLC39A3 (IntAct/BioGRID) [PMID 26186194, 28514442]; SNX12 (BioGRID) [PMID 33961781]; SP1 (BIND) [PMID 14980218]; SPTLC2 (IntAct/BioGRID) [PMID 26186194, 28514442, 33961781]; STK25 (BioGRID) [PMID 33961781]; TAF1 (BIND) [PMID 15899964]; TBC1D9B (BioGRID) [PMID 33961781]; TBL2 (BioGRID) [PMID 26186194, 33961781]; TEX264 (BioGRID) [PMID 26186194]; TGFBR1 (BioGRID) [PMID 33961781]; THEM6 (BioGRID) [PMID 33961781]; TMEM192 (IntAct/BioGRID) [PMID 26186194, 28514442, 33961781]; TP53 (BIND) [PMID 14980218]; TSPAN6 (IntAct/BioGRID) [PMID 26186194, 28514442, 33961781]; TYW1 (IntAct/BioGRID) [PMID 26186194, 28514442, 33961781]; UBLCP1 (BioGRID) [PMID 33961781]; UPK3BL1 (IntAct/BioGRID) [PMID 26186194, 28514442, 33961781]; VRK2 (BioGRID) [PMID 33961781]; VTI1B (IntAct/BioGRID) [PMID 26186194, 28514442].